microRNA set: CNTNAP2
Species: Homo sapiens
Database: miEAA, miRTarBase mature

microRNAs (14):
hsa-miR-99b-5p, hsa-miR-185-5p, hsa-miR-218-5p, hsa-miR-571, hsa-miR-4428, hsa-miR-548u, hsa-miR-7161-5p, hsa-miR-6079, hsa-miR-6077, hsa-miR-8087, hsa-miR-4306, hsa-miR-4444, hsa-miR-4644, hsa-miR-7-5p
